# NIMUSTINE

Organism: Homo sapiens
Source: DSigDB
Evidence: text mining of abstracts

Genes named with it (1):
- MGMT (O-6-methylguanine-DNA methyltransferase): PMID 20372840, 21745538, 19818966, 22073281, 22751442
